# LEF1

Organism: Homo sapiens
Source: miEAA, NPInter precursor

microRNAs (4):
hsa-mir-181c, hsa-mir-181d, hsa-mir-320a, hsa-mir-448
